ZNF267
Homo sapiens, miEAA, NPInter mature

microRNAs (33):
- hsa-miR-520b-3p
- hsa-miR-520c-3p
- hsa-miR-136-3p
- hsa-miR-23b-3p
- hsa-miR-548c-3p
- hsa-miR-1238-3p
- hsa-miR-425-3p
- hsa-miR-514a-3p
- hsa-miR-155-3p
- hsa-miR-520a-3p
- hsa-miR-516b-3p
- hsa-miR-526b-3p
- hsa-miR-376a-5p
- hsa-miR-146a-3p
- hsa-miR-516a-3p
- hsa-miR-4326
- hsa-miR-342-3p
- hsa-miR-130a-3p
- hsa-miR-302b-3p
- hsa-miR-218-1-3p
- hsa-miR-617
- hsa-miR-93-3p
- hsa-miR-302a-3p
- hsa-miR-466
- hsa-miR-579-3p
- hsa-miR-514b-3p
- hsa-miR-340-3p
- hsa-miR-205-3p
- hsa-miR-486-3p
- hsa-miR-126-3p
- hsa-miR-23a-3p
- hsa-miR-520d-3p
- hsa-miR-151a-3p
